ADan amyloidosis
Homo sapiens, Orphanet rare diseases and associated genes

A rare, neurodegenerative disease characterized by progressive cataracts, hearing loss, cerebellar ataxia, paranoid psychosis and dementia. Neuropathological features are diffuse atrophy of all parts of the brain, chronic diffuse encephalopathy and the presence of extremely thin and almost completely demyelinated cranial nerves.

Identifier: ORPHA:97346
Parent terms: is a ITM2B amyloidosis

Associated genes (1):
- ITM2B (integral membrane protein 2B): disease-causing germline mutation(s), PMID:10781099
